Gene list: PMC7614775-EMS178742-supplement-Proteomics Table 1.pdf-140-MYNN MYNN
Species: Homo sapiens
Database: Enrichr library Rummagene transcription factors
Study: PMC7614775
Set type: gene sets mined from supplementary tables of open-access papers
Resource: https://rummagene.com/

Genes (57):
AARSD1, AKR7A2, AKR7A3, AKR7L, ATM, BACH1, CAMK2A, CAMK2D, CD7, DCAF7, DIDO1, DNMT1, DNTTIP2, DOP1B, FAS, GAB3, GNB1L, HACL1, INTS10, ITPA, ITPR3, KDM6A, LCP1, MAPK12, MAPK9,
MED17, MIDEAS, NFKBIB, NR2C2, NSD1, ORC3, PES1, PNN, POLD1, PPIG, PPIP5K2, PRKAR1A, PTGES3L-AARSD1, RAB10, RANBP2, SEC23B, SLC25A20, SPTB, SPTBN1, SQOR, SYTL1, THUMPD1, TIGAR, TMEM39B, TMPO,
TNIP2, TRAPPC10, TRMT112, UTY, WDR1, ZBTB33, ZC3HC1
